Organism: Caenorhabditis elegans
Source: Gene Ontology annotations
Aspect: molecular function
Evidence codes: IEA electronic annotation

Genes annotated directly: enables, IEA (7):
C29F7.3, F13E6.2, F38B2.4, F38E11.6, F40F8.1, let-754, ZK673.2

Further genes annotated to more specific terms (13):
E02H1.6, clpf-1, ndk-1, magi-1, dlg-1, thk-1, dtmk-1, adk-1, Y48G8AL.15, F19B6.1, guk-1, B0001.4, nol-9

GO term: nucleobase-containing compound kinase activity
Catalysis of the transfer of a phosphate group, usually from ATP or GTP, to a nucleobase, nucleoside, nucleotide or polynucleotide substrate.
Identifier: GO:0019205
Parent terms: is a kinase activity
Child terms with annotated genes: nucleoside diphosphate kinase activity (3); deoxynucleoside kinase activity (1); nucleoside kinase activity (3); nucleoside triphosphate adenylate kinase activity (2); deoxynucleoside phosphate kinase activity, ATP as phosphate donor (3); nucleoside monophosphate kinase activity (11); polynucleotide 5'-hydroxyl-kinase activity (2)
